regulation protein catabolic process at presynapse
Bos taurus, Gene Ontology annotations

Any process that modulates the frequency, rate or extent of the chemical reactions and pathways resulting in the breakdown of a protein at the presynapse.

Identifier: GO:0140251
Parent terms: is a regulation protein catabolic process at synapse
Aspect: biological process
Evidence codes: IEA electronic annotation

Genes annotated directly (1):
- RAB26 (RAB26, member RAS oncogene family): involved in, IEA
